RNA (guanine-N7)-methylation
Candida parapsilosis CDC317, Gene Ontology annotations

The addition of a methyl group to the N7 atom in the base portion of a guanine nucleotide residue in an RNA molecule.

Identifier: GO:0036265
Parent terms: is a RNA methylation
Aspect: biological process
Evidence codes: IEA electronic annotation

Genes annotated directly (1):
- CPAR2_702780 (uncharacterized protein): acts upstream of or within, IEA
